# ZNF263 (zinc finger protein 263)

Organism: Homo sapiens
Source: ChEA3, ARCHS4 co-expression library
Content: the 300 genes whose expression follows the factor's most closely across public RNA-seq samples

Co-expressed genes (300):
IGHVIII-2-1, NOS2P4, MTND3P6, OR52J3, RPL7A, U2AF2, UBTF, HNRNPL, CHTF8, TRIM28, FGFR3P1, RAB35, UQCRHP2, RPL4, PES1, CPSF7, IRF2BP1, BRD2, SF1, APH1A, EIF3B, MOGS, EEF2, RNF40, ZNF646,
UPF1, MTA2, ATXN7L3, ATF4, ANAPC2, NOP9, SART1, KDM5C, SEC61A1, DDX23, ZNF598, EEF1G, SMG5, LONP1, SRRT, EIF4H, NOL6, CHERP, DCAF15, ILF3, SMARCD2, GCN1, YKT6, MAZ, XAB2,
MZT1P2, SF3B2, CCAR2, SNRNP70, DAZAP1, ACIN1, LMNB1, PRPF19, RCC2, DUS1L, CMTR1, WDR5, EIF4A1, DHX37, BLTP2, RPS2, RAVER1, AKAP8L, NMTRS-TGA3-1, IGHD1-1, IGHD1-14, IGHD1-20, IGHD1-26, IGHD1-7, IGHD1OR15-1A,
IGHD1OR15-1B, IGHD2-21, IGHD4-11, IGHD4-17, IGHD4-23, IGHD4-4, IGHD4OR15-4A, IGHD4OR15-4B, IGHD5-12, IGHD5-18, IGHD5-24, IGHD5-5, IGHD5OR15-5A, IGHD5OR15-5B, IGHD6-13, IGHD6-19, IGHD6-25, IGHD6-6, IGHD7-27, IGHVIII-22-2, TRBD1, TRDD1, TRDD2, TRDD3, ELOCP4,
TRIM60P10Y, LEMD2, TSPY21P, RPSA, KRTAP5-14P, TMEM259, ELOCP13, IGHD3OR15-3A, IGHD3OR15-3B, HNRNPAB, YWHAEP2, FBRS, MTND3P3, TSPY16P, SMCR8, ERF, RPL12, ELOCP9, IGHD2OR15-2A, IGHD2OR15-2B, PCNX3, POM121, CDY8P, ISY1-RAB43, ALYREF,
TRAF4, TELO2, PRRC2A, SZRD1, HPS6, ATP13A1, NUP153, CHD4, NELFB, TAOK2, RECQL4, POLR1B, KHNYN, HIRA, CSNK1D, SETD1A, DDX39B, GANAB, NACC1, FUS, MTND3P20, TEPSIN, JADE2, SP1, SUPT6H,
EDC4, USP19, HDGF, TARS1, SFPQ, PRKCSH, MYBBP1A, PRPF6, SEC16A, SH3BP5L, NEURL4, INPPL1, HNRNPUL1, POLRMT, ATXN1L, PPP6R1, CLASRP, EIF4B, RBM15B, NOP53, EIF4G1, ATXN2L, DDX42, NUP210, ZNF324B,
NOP14, SRSF1, TSSK5P, IGKV2D-36, USP5, PHRF1, DHX38, ELOCP10, ELOCP34, SF3A2, OGFR, GNB2, FBXL19, PFAS, SSRP1, NSUN2, WDR82, ARHGEF2, CCDC71, HCFC1, REPIN1, SND1, AKT1, CTDP1, LSM14B,
PURB, WBP1, ZNF512B, CRIPTOP1, PBX2, TRAF7, UBAP2L, E4F1, GGA3, AKT1S1, STK11, GTF3C1, E2F4, PSMD3, LMNB2, CHPF2, NDOR1, CLUH, TIGD7, SAFB, GATAD2A, NFKB2, PYGO2, ATAD3A, GIGYF1,
NOC2L, ICE1, FKBP4, DDX54, SRRM2, PRPF8, DIDO1, GRK2, MYBL2, EIF3C, PPRC1, BAG6, VARS1, ZNF768, RPS9, USP9YP24, LRRC59, INO80E, DDB1, BRK1P2, CSNK1G2, ZNF671, ARFGAP1, POLG, MED26,
DHX9, RBM12, MEPCE, PPP1R10, AKAP17A, INCENP, ZDHHC5, PRCC, KDM2A, SEPTIN9, TATDN2, PIM3, SF3A1, MCM3, SUPT5H, RABL6, PPP1R9B, RBM15, NUFIP2, PKN1, EML3, ARHGDIA, TTLL12, SENP3, CCT7,
RCC1, MYH15, KLF16, FZR1, RBM14, GRK6, ZNF787, HNRNPU, MTA1, SNRNP200, RPL8, IRAK1, IGHVII-67-1, SDF4, MID1IP1, RNF187, CENPB, TCF3, CREBZF, KPNB1, CSK, KCTD5, SCRIB, LENG8, OR4C7P
